# TAL1 (TAL bHLH transcription factor 1, erythroid differentiation factor)

Organism: Homo sapiens
Source: ChEA3 tissue library, prostate
Content: genes co-expressed with the factor in samples of this tissue

Co-expressed genes (300):
ARMH1, BMP8A, RHCE, CD101, SMIM1, RP5-1052I5.2, CCDC17, GFI1, SPATA1, NPPA, CIROZ, TLCD4-RWDD3, EXTL1, TFAP2E, ANO7L1, KCNA3, GIPC2, ADORA3, FAAHP1, TNNI3K, ZFP69, RBP7, ZNF683, FNDC5, CALML6,
RP4-635E18.9, SLC25A34, SVBP, SLC30A2, CPLANE2, ELOCP19, S1PR1, ST6GALNAC3, PLA2G5, MDS2, KCNA2, PTPN22, GPR61, SPAG17, TSSK3, FAM167B, COL24A1, PPM1J, TMIGD3, SYT6, PLPPR4, CCDC163, SYPL2, FAM110D, RP11-345P4.6,
RP4-740C4.5, C1QTNF12, RSPO1, DIRAS3, RPS15AP10, FAM229A, PERM1, RP11-490K7.4, RP11-767N6.2, FPGT-TNNI3K, RAB42, LCK, TBX15, SLC1A7, ATXN7L2, AKR7A3, DYNLT4, ST3GAL3, RP11-58A11.2, CORT, DCDC2B, EVA1B, C1orf162, GPATCH3, TEKT2,
IL23R, WNT4, SHISAL2A, PPIEL, AGMAT, KIF17, AMIGO1, BCL2L15, FHL3, AKR7L, ZNF691, GPX7, FTH1P1, ZMYND12, EFCAB7, SLC5A9, MCOLN2, TNFRSF8, ANKRD13C-DT, TEX38, SLC66A1, OXCT2, LURAP1, ZSWIM5, CFAP276,
XKR8, HES5, EXO5, RWDD3, BEND5, DISP3, SLC45A1, AMPD1, AP4B1, UBXN10, MASP2, MKNK1, ZFP69B, TAFA3, CTRC, PAFAH2, CYB561D1, MYCL, MIIP, HCRTR1, CD58, ZBTB48, FOXO6, CHD5, SCNN1D,
IQCC, CD2, MMEL1, ZBTB17, PARS2, BEST4, ZSCAN20, BMP8B, CFAP57, ANKRD65, ALX3, MTMR9LP, CASP9, CCDC28B, PYHIN1, DDX11L9, GJA4, DYNLT5, KTI12, PRDM16, TRIM62, SLC22A15, GJA9, RP11-486B10.4, SLC35E2A,
C1orf50, GPR3, LLNLF-173C4.2, OSCP1, CZIB, ERMAP, UBL4B, EPHX4, AMY2B, C1orf159, RP5-864K19.6, ZNF593, TAS1R3, DFFB, GABRD, ATG4C, DMBX1, TRIM45, DNAI4, SNTG1, RP4-730K3.3, CSMD2, AUNIP, DRAM2, BSND,
GBP5, RP4-631H13.6, CYP4Z1, FAM178B, MPL, AMPD2, CC2D1B, RHBDL2, NAP1L4P1, RP11-244H3.4, MUTYH, DIO1, LRRC39, IFNLR1, TP73, RHBG, ERICH3, CCDC24, CASS4, DLGAP3, ZMYM6, CENPS-CORT, TMEM61, KYAT3, THAP3,
L1TD1, WRAP73, LAPTM5, PNPLA1, ZYG11A, NECAP2, CELA2B, RP11-570L14.1, CA6, TMEM234, TMEM35B, MED18, LSM10, KCNAB2, RP11-465B22.3, HMGCL, SEPTIN14, CD52, MORN1, CIMIP5, MOB3C, DENND2D, TMEM39B, NDE1P2, AKNAD1,
IL12RB2, DDX11L1, PHTF1, CPLX4, GEMIN8P4, PLA2G2D, HSD3BP5, PANK4, KRT18P57, RPS26P15, SLFNL1, SNIP1, FAM43B, ACTG1P20, TMPRSS11B, STXBP3, TOE1, AK5, PITHD1, IGSF21, RP11-426L16.10, TRMT13, LEPR, CELA2A, BDKRB1,
PGAM1P11, SYDE2, PLEKHN1, TIE1, KANK4, TSLIG1, FRRS1, ALPL, MTFR1L, RP4-803A2.2, TRNAU1AP, RP1-39G22.4, PAX4, IAPP, IGHVII-28-2, RP11-5P18.1, RP11-460I13.6, KAZN, C1orf52, TNFRSF14, DNAI3, PDIK1L, RP4-713B5.2, E2F2, ST7L,
RP1-134O19.3, RP11-460G11.2, RNF220, C1orf216, UBE2V2P3, GRIK3, GMEB1, PRDX3P2, CNKSR1, A3GALT2, RP5-994D16.12, TMEM167B, TNFRSF4, GAPDHP33, PPP1R8P1, HPDL, SYF2, RP11-4K3__A.3, TMEM53, LDLRAP1, DPYD, LRRC10, FPGT, RPS15AP6, MECR
